Organism: Homo sapiens
Source: Enrichr library Orphanet Augmented 2021
Set type: genes associated with a disease
Resource: http://www.orphadata.org/

Genes (101):
SPG7 ZNF76 PI4KAP2 PILRB AP1G2 ANKZF1 POLM MYO15B YJU2B HDAC6 APBB3 TTC31 TTLL3 ABCC10 REC8 CROCC EGFL8 CHKB SEC31B CDK10 GSDMB GRIPAP1 PLA2G4B MUTYH METTL17
LY6G5B CYP2D7 AMT CPT1B TUBGCP6 CLCN6 RBM6 CROCCP2 WDR59 CYP2D6 PIDD1 MAN2C1 DMAP1 MST1 RRP7BP TMEM94 MRNIP ANGEL1 PGGHG ABCD4 CSAD TAFAZZIN LMBR1L GIGYF1 SLC25A29
TMEM198B FAM193B RBM5 PAN2 PLA2G6 LENG8 PHYKPL ATG4B INTS11 SH2B1 AC093838 CDK5RAP3 WDR86 IL11RA MAMDC4 SDR39U1 WASH6P HEMK1 GALT TAF1C IFFO1 OSGEP WDR6 LUC7L HEXD
SPPL2B GGA1 AGAP6 CIRBP WSB1 NISCH ARGLU1 TRPV1 ACBD4 PI4KAP1 PCED1A ENGASE CAPN10 SETD4 RPAIN ACAD10 ING5 SGSM2 NSUN5P1 AHSA2P CCNL2 NEIL1 AP000347 KLC4 NXF1
SRSF5

Gene list: Methylmalonic acidemia with homocystinuria, type cblJ ORPHA:369955
